Organism: Mus musculus
Source: miEAA, NPInter precursor

microRNAs (2):
mmu-mir-23a, mmu-mir-23b

microRNA set: NONMMUG001827
